nephric duct of female, rest of
Mus musculus, Alliance of Genome Resources curated wild-type expression

Identifier: EMAPA:28945
Parent terms: part of nephric duct of female
Aspect: anatomical structure

Genes expressed here (60):
- S1pr3 (sphingosine-1-phosphate receptor 3): (TS21, RNA in situ)
- Aldh1a2 (aldehyde dehydrogenase family 1, subfamily A2): (TS21, RNA in situ)
- Egfl6 (EGF-like-domain, multiple 6): (TS21, RNA in situ)
- Tgm5 (transglutaminase 5): (TS21, RNA in situ)
- Lix1l (Lix1-like): (TS21, RNA in situ)
- Tgfbr1 (transforming growth factor, beta receptor I): (TS21, RNA in situ)
- Bambi (BMP and activin membrane-bound inhibitor): (TS23, RNA in situ)
- Col3a1 (collagen, type III, alpha 1): (TS21, RNA in situ)
- Hoxa10 (homeobox A10): (TS20, RNA in situ)
- Lama1 (laminin, alpha 1): (TS20, RNA in situ)
- Smoc2 (SPARC related modular calcium binding 2): (TS21, RNA in situ)
- Osr2 (odd-skipped related 2): (TS21, RNA in situ)
- Efna1 (ephrin A1): (TS21, RNA in situ)
- Slc3a1 (solute carrier family 3, member 1): (TS21, RNA in situ)
- Ddr2 (discoidin domain receptor family, member 2): (TS21, RNA in situ)
- Col23a1 (collagen, type XXIII, alpha 1): (TS21, RNA in situ)
- Lef1 (lymphoid enhancer binding factor 1): (TS21, RNA in situ)
- Wnt5a (WNT family member 5A): (TS21, RNA in situ)
- Tmem147 (transmembrane protein 147): (TS21, RNA in situ)
- Pid1 (phosphotyrosine interaction domain containing 1): (TS21, RNA in situ)
- Apcdd1 (adenomatosis polyposis coli down-regulated 1): (TS21, RNA in situ)
- Meis1 (Meis homeobox 1): (TS23, RNA in situ)
- Tgfbi (transforming growth factor, beta induced): (TS21, RNA in situ)
- Ofd1 (OFD1, centriole and centriolar satellite protein): (TS21, RNA in situ)
- Nr2f2 (nuclear receptor subfamily 2, group F, member 2): (TS21, RNA in situ)
- Cdh11 (cadherin 11): (TS21, RNA in situ)
- Nfib (nuclear factor I/B): (TS23, RNA in situ)
- Prickle2 (prickle planar cell polarity protein 2): (TS21, RNA in situ)
- Macrod2 (mono-ADP ribosylhydrolase 2): (TS21, RNA in situ)
- Lgals1 (lectin, galactose binding, soluble 1): (TS21, RNA in situ)
- Gng2 (guanine nucleotide binding protein (G protein), gamma 2): (TS21, RNA in situ)
- Cthrc1 (collagen triple helix repeat containing 1): (TS20, RNA in situ)
- Wnt7b (WNT family member 7B): (TS20, RNA in situ)
- Meg3 (maternally expressed 3): (TS21, RNA in situ)
- Igfbp2 (insulin-like growth factor binding protein 2): (TS21, RNA in situ)
- Mybpc1 (myosin binding protein C, slow-type): (TS21, RNA in situ)
- Aff3 (AF4/FMR2 family, member 3): (TS21, RNA in situ)
- Tjp3 (tight junction protein 3): (TS23, RNA in situ)
- Prdm1 (PR domain containing 1, with ZNF domain): (TS21, RNA in situ)
- Mpzl2 (myelin protein zero-like 2): (TS23, RNA in situ)
- Hoxb8 (homeobox B8): (TS23, RNA in situ)
- Cdkn1a (cyclin dependent kinase inhibitor 1A): (TS21, RNA in situ)
- Myl9 (myosin, light polypeptide 9, regulatory): (TS23, RNA in situ)
- Rel (Rel proto-oncogene, NFKB subunit): (TS21, RNA in situ)
- Tdrkh (tudor and KH domain containing protein): (TS21, RNA in situ)
- Sema5a (sema domain, seven thrombospondin repeats (type 1 and type 1-like), transmembrane domain (TM) and short cytoplasmic domain, (semaphorin) 5A): (TS21, RNA in situ)
- Ackr3 (atypical chemokine receptor 3): (TS21, RNA in situ)
- Itga4 (integrin alpha 4): (TS21, RNA in situ)
- Tshz3 (teashirt zinc finger family member 3): (TS21, RNA in situ)
- Mbtps1 (membrane-bound transcription factor peptidase, site 1): (TS21, RNA in situ)
- Ace2 (angiotensin converting enzyme 2): (TS21, RNA in situ)
- Shh (sonic hedgehog signaling molecule): (TS20, RNA in situ)
- Pcnt (pericentrin (kendrin)): (TS20, RNA in situ)
- Elfn1 (leucine rich repeat and fibronectin type III, extracellular 1): (TS21, RNA in situ)
- Elf3 (E74-like factor 3): (TS23, RNA in situ)
- Enc1 (ectodermal-neural cortex 1): (TS21, RNA in situ)
- Pbx2 (pre B cell leukemia homeobox 2): (TS21, RNA in situ)
- Mup11 (major urinary protein 11): (TS21, RNA in situ)
- Dkk1 (dickkopf WNT signaling pathway inhibitor 1): (TS21, RNA in situ)
- Nphp1 (nephronophthisis 1 (juvenile) homolog (human)): (TS21, RNA in situ)
